PMC4778623-mmc1.xlsx-Total DEGs-433 DEGs Up-Regulated In Japanese Black
Homo sapiens, Enrichr library Rummagene signatures

Study: PMC4778623
Set type: gene sets mined from supplementary tables of open-access papers
Resource: https://rummagene.com/

Labelled up (374):
SELENOH, PPP1CC, MED1, CFAP97, DPH3, TMED7, IRAK1BP1, IL31, ARL8A, BLOC1S2, PHF3, PPM1A, RALBP1, OGN, ZFP28, PIK3CA, TXNDC15, SAMD1, STK11, SETX, MLX, ZNRF1, PAIP1, TTC33, UBP1,
CDC26, FLCN, PYGO1, MXD3, NBEAL1, GALM, SCGB3A1, BRWD1, IMP3, RBL2, DST, EDEM3, TBL1Y, AP2A1, HIPK1, SEC11A, SETMAR, POLR2B, BZW2, SMAD4, CRCP, SPATA2, SOCS7, PIP4K2B, LOXL2,
ATOX1, TSC1, NGDN, TPD52, RNF19B, PLEKHB2, TMX1, STRBP, NAA30, TRIM39, LUC7L3, UBR3, LPCAT3, RHOBTB3, LRPPRC, EIF4G3, ZRANB1, RAB26, AMY1A, DHFR, ATG14, GGTA1, CSNK2A2, TBC1D12, ACOX3,
LIMD1, AMY1C, MSRB3, CHFR, ACSL3, ABCA1, ASB4, METAP1, BIRC6, GID4, KLHL27, OPTN, CRLF3, KIAA0408, CYRIB, SNX27, PRXL2A, BRD7, FAM89B, TFDP2, YWHAG, BBX, CCPG1, RBFOX2, AMY1B,
SERF1B, TBL1X, RHOT1, USH2A, TNRC6A, SMARCA5, TNS1, BRD10, CRY1, ANGPTL4, CWF19L2, TGIF2LY, GOLPH3L, NARF, SPRYD7, RNF103, USP9X, RNASEH1, RC3H2, CDC34, QRSL1, TMED7-TICAM2, HLF, NDUFAB1, HERC4,
AMFR, PHF20, AVL9, DYNC1LI2, YY1, TRMT11, KMT5A, MCUR1, ZNF318, GHR, FBXO45, GNA13, SMOC2, WAPL, P4HA1, PANX1, PPP2R3B, SENP8, RNF157, KLHL8, UNC93A, RYBP, NSD3, TGIF2LX, GMPS,
YPEL2, RCOR2, CUL1, ADIPOR1, WDR7, ZNF652, VLDLR, DDI2, ARL2BP, HAT1, SHISA4, MTMR1, PEX14, GLOD4, SCAF8, KCMF1, CANT1, AKAP8, ABAT, NPTN, TFDP3, FAM177A1, OXR1, ARIH1, SECISBP2,
ARFGEF1, LCOR, PQBP1, MCFD2, RDH14, TENT4B, SLC25A30, NHSL3, WFIKKN1, NEK9, MARF1, RNF135, PDZD8, ZNF451, SNX6, HEATR5A, TCFL5, SLC35G1, AASS, ABCA5, RCSD1, PAICS, KBTBD2, TAB2, LRRC20,
MXI1, USP48, FBXO3, LRRN1, WDFY3, PSME4, ASXL2, ZFYVE1, ESCO1, SEC61A2, RDH11, WFDC3, SLAIN2, DHRS3, BCLAF1, SCAMP1, ISCA1, PDE4DIP, ACAP2, USP14, UBXN6, NEDD4, POGLUT1, DMPK, CNOT6,
DPH3P1, NAALAD2, UBL4A, AMY2B, TMEM123, PCM1, LNPEP, USP47, MRPL44, MBNL2, AGO2, ILF3, ITGAE, KIF16B, TNPO1, TMED6, CACUL1, ADAM10, PIGK, KLF11, GKAP1, RHOQ, NUP58, KMT2C, DESI2,
MLEC, SPEN, BPNT2, FBXO22, PLRG1, CACYBP, DPCD, DDX46, SAR1B, CDK7, RAPGEF1, IVNS1ABP, PIGB, MBD2, CHMP4C, ZNF106, AGPAT5, CTR9, SMC1A, FHIP2A, DTNA, H2AZ2, BAIAP2, CDC42SE2, DHFR2,
PGM2L1, APP, CCAR1, PPFIBP1, MSI2, QKI, SPAST, MLLT10, TMEM33, ATXN10, CSGALNACT2, PTS, F11R, CIB2, BLTP1, TFDP1, RNF130, ART3, VPS45, EIF4A2, AMIGO1, KIAA1958, ACBD5, TNPO3, USP34,
IFT54, NFYB, NIPA2, MAP2K6, NKIRAS1, CAMSAP1, MTUS1, GSE1, SNTB2, RBM25, SH3BP5, ARHGEF12, TOM1L1, DTNB, TBL1XR1, NT5C3A, PIERCE1, USP7, DHTKD1, AKT1S1, CERT1, PAPOLA, ACVR1, FBXL14, RPP14,
TTC9, UBE4A, TTC3, SIX1, STAT4, UACA, PNPT1, CLK1, DNMT3A, TMOD3, OLFML2B, SLC9A2, CNOT7, ANKMY2, PJA2, RNF38, RNF170, MRPS25, RAB10, EXOC1, AMY2A, ATP8A1, KLC1, EBAG9, POLR3B,
CACNB1, LRP12, MARCHF6, ZDHHC5, CA5B, SUGT1, FBXL20, ADM, PARP6, RYK, SAMD8, SF3B5, TBX15, AHCTF1, SERF1A, HMGB1, DICER1, ANAPC4, GALNT1, PHOSPHO2, KIAA0232, ABCB10, SETD7, TRIM13
